iModulon: Unc-11 iModulon
Species: Acinetobacter baumannii AB5075
Database: iModulonDB, dataset precise139
Function: Uncharacterized iModulon 11
Category: Uncharacterized
Method: independent component analysis of an RNA expression compendium
Expression variance explained: 0.56%

Member genes:
- ABUW_0220: hypothetical protein
- mlaB (ABUW_0387): anti-sigma factor antagonist [Function unknown]
- ABUW_0442: hypothetical protein [Function unknown]
- ABUW_0507: hypothetical protein [Function unknown]
- ABUW_1302: hypothetical protein
- folB (ABUW_1578): dihydroneopterin aldolase [Coenzyme transport and metabolism]
- ABUW_2140: AAA ATPase family protein [Function unknown]
- ABUW_2308: hypothetical protein
- ABUW_2314: hypothetical protein
- arsR1 (ABUW_2370): transcriptional regulator, ArsR family [Transcription]
- ABUW_2391: hypothetical protein
- ABUW_2433: KGG domain-containing protein
- ABUW_2703: hypothetical protein
- ABUW_3011: hypothetical protein
- ABUW_3180: two-component system sensor kinase protein [Signal transduction mechanisms]
- nudH (ABUW_3467): (di)nucleoside polyphosphate hydrolase [Replication, recombination and repair]
- rbfA (ABUW_3540): ribosome-binding factor A [Translation, ribosomal structure and biogenesis]
- ABUW_3720: hypothetical protein
- ABUW_4047: hypothetical protein [Transcription]
- strA (ABUW_4056): Aminoglycoside phosphotransferase [Nucleotide transport and metabolism]
